Organism: Macaca mulatta
Source: Gene Ontology annotations
Aspect: biological process
Evidence codes: IEA electronic annotation

Genes annotated directly (2):
- DLX2 (distal-less homeobox 2): involved in, IEA
- DLX1 (distal-less homeobox 1): involved in, IEA

GO term: positive regulation of amacrine cell differentiation
Any process that activates or increases the frequency, rate or extent of amacrine cell differentiation.
Identifier: GO:1902871
Synonyms: positive regulation of amacrine neuron differentiation; up regulation of amacrine cell differentiation; up regulation of amacrine neuron differentiation; up-regulation of amacrine cell differentiation; up-regulation of amacrine neuron differentiation; upregulation of amacrine cell differentiation
Parent terms: is a positive regulation of neuron differentiation; is a regulation of amacrine cell differentiation
Regulates: positively regulates amacrine cell differentiation
